Organism: Mus musculus
Source: Mouse Genome Informatics, Mammalian Phenotype annotations of single-gene genotypes

Genes whose perturbation gives this phenotype (42):
- Plcg2 (phospholipase C, gamma 2): Plcg2<tm1Jni>/Plcg2<tm1Jni> PMID:17053833
- Sost (sclerostin): Sost<tm1Paz>/Sost<tm1Paz> PMID:18269310; Sost<tm1(KOMP)Vlcg>/Sost<tm1(KOMP)Vlcg> PMID:20952383
- Cebpb (CCAAT/enhancer binding protein beta): Cebpb<tm2.1Acle>/Cebpb<tm2.1Acle> PMID:20047998
- Itgb3 (integrin beta 3): Itgb3<tm1Hyn>/Itgb3<tm1Hyn> PMID:10683372
- Ccr2 (C-C motif chemokine receptor 2): Ccr2<tm1Ifc>/Ccr2<tm1Ifc> PMID:19330010
- Rab33b (RAB33B, member RAS oncogene family): Rab33b<em1Rmr>/Rab33b<+> PMID:37359363
- Pcdh7 (protocadherin 7): Pcdh7<em1Ywc>/Pcdh7<em1Ywc> PMID:32635982
- Clcn7 (chloride channel, voltage-sensitive 7): Clcn7<tm4.1Tjj>/Clcn7<tm4.1Tjj> PMID:20430974; Clcn7<tm2.1Mjec>/Clcn7<tm2.1Mjec> PMID:27746321; Clcn7<tm1.1Mawa>/Clcn7<+> PMID:28942122
- Ccdc154 (coiled-coil domain containing 154): Ccdc154<ntl>/Ccdc154<ntl> PMID:20121924
- Sbno2 (strawberry notch 2): Sbno2<tm1.1Aki>/Sbno2<tm1.1Aki> PMID:23980096
- Inpp4b (inositol polyphosphate-4-phosphatase, type II): Inpp4b<tm1.1Jva>/Inpp4b<tm1.1Jva> PMID:21982707
- Zfp467 (zinc finger protein 467): Zfp467<tm1.1(KOMP)Vlcg>/Zfp467<tm1.1(KOMP)Vlcg> PMID:33359894
- Tnfrsf11a (tumor necrosis factor receptor superfamily, member 11a, NFKB activator): Tnfrsf11a<tm1.1Sral>/Tnfrsf11a<tm1.1Sral> PMID:33724536; Tnfrsf11a<tm1.1Sral>/Tnfrsf11a<+> PMID:33724536
- Lrp4 (low density lipoprotein receptor-related protein 4): Lrp4<tm1.1Pg>/Lrp4<tm1.1Pg> PMID:28477420
- Il20ra (interleukin 20 receptor, alpha): Il20ra<tm1.1Misc>/Il20ra<tm1.1Misc> PMID:21844205
- Xylt1 (xylosyltransferase 1): Xylt1<npo>/Xylt1<npo> PMID:24161523
- Sh3bp2 (SH3-domain binding protein 2): Sh3bp2<tm1c(KOMP)Wtsi>/Sh3bp2<tm1c(KOMP)Wtsi> PMID:28287403
- Chad (chondroadherin): Chad<tm1Gast>/Chad<tm1Gast> PMID:23755099
- Tmem64 (transmembrane protein 64): Tmem64<Gt(SYA242)Byg>/Tmem64<Gt(SYA242)Byg> PMID:23395171
- Spp1 (secreted phosphoprotein 1): Spp1<tm1Rit>/Spp1<tm1Rit> PMID:16939396
- Htra1 (HtrA serine peptidase 1): Htra1<tm1.1Pfi>/Htra1<tm1.1Pfi> PMID:24040176
- Snx10 (sorting nexin 10): Snx10<em1Ael>/Snx10<em1Ael> PMID:32278070; Snx10<em2Ael>/Snx10<em2Ael> PMID:32278070
- Tnfsf11 (tumor necrosis factor (ligand) superfamily, member 11): Tnfsf11<tm1Ywc>/Tnfsf11<tm1Ywc> PMID:22836362; Tnfsf11<tm1(TNFSF11)Kost>/Tnfsf11<tm1(TNFSF11)Kost> PMID:19016581
- Pgr (progesterone receptor): Pgr<tm1Bwo>/Pgr<tm1Bwo> PMID:18276762
- Cav1 (caveolin 1, caveolae protein): Cav1<tm1Mls>/Cav1<tm1Mls> PMID:17550335
- Ebf1 (early B cell factor 1): Ebf1<tm1Rug>/Ebf1<tm1Rug> PMID:19130908
- Mir185 (microRNA 185): Mir185<em1Smoc>/Mir185<em1Smoc> PMID:30787286
- Lrrk1 (leucine-rich repeat kinase 1): Lrrk1<tm1.1Smo>/Lrrk1<tm1.1Smo> PMID:23526378
- Cd47 (CD47 antigen (Rh-related antigen, integrin-associated signal transducer)): Cd47<tm1Fpl>/Cd47<tm1Fpl> PMID:19276363
- Hivep3 (human immunodeficiency virus type I enhancer binding protein 3): Hivep3<tm1Glm>/Hivep3<+> PMID:23945236; Hivep3<tm1Glm>/Hivep3<tm2Glm> PMID:23945236; Hivep3<tm1Glm>/Hivep3<tm1Glm> PMID:23945236
- Abhd5 (abhydrolase domain containing 5): Abhd5<tm1a(KOMP)Wtsi>/Abhd5<tm1a(KOMP)Wtsi> PMID:24652767
- Thra (thyroid hormone receptor alpha): Thra<tm2Jas>/Thra<tm2Jas> PMID:17327419; Thra<tm1Syc>/Thra<+> PMID:24914936
- Mir338 (microRNA 338): Mir338<em1Zchn>/Mir338<em1Zchn> PMID:31281513
- Nos1 (nitric oxide synthase 1, neuronal): Nos1<tm1Plh>/Nos1<tm1Plh> PMID:15297441
- Agtr2 (angiotensin II receptor, type 2): Agtr2<tm1Tin>/Y PMID:19004830
- Lgals3 (lectin, galactose binding, soluble 3): Lgals3<em1Vari>/Lgals3<em1Vari> PMID:36062328
- Ager (advanced glycosylation end product-specific receptor): Ager<tm1.1Arnd>/Ager<tm1.1Arnd> PMID:16403440
- Selenow (selenoprotein W): Selenow<em#Hwl>/Selenow<em#Hwl> PMID:33859201
- Npffr2 (neuropeptide FF receptor 2): Npffr2<tm1.1Hhzg>/Npffr2<tm1.1Hhzg> PMID:30413707
- Npy2r (neuropeptide Y receptor Y2): Npy2r<tm1.1Hhz>/Npy2r<tm1.1Hhz> PMID:11927618; Npy2r<tm1.1Hhz>/Npy2r<tm1.1Hhz> PMID:12861009
- Socs2 (suppressor of cytokine signaling 2): Socs2<tm1Vem>/Socs2<tm1Vem> PMID:18803233
- Il6st (interleukin 6 signal transducer): Il6st<tm1Thir>/Il6st<tm1Thir> PMID:16679075

Phenotype: increased trabecular bone thickness
thicker than normal bone with a lattice-like or spongy structure
Identifier: MP:0009347
Synonyms: increased cancellous bone thickness; increased spongy bone thickness; increased spongy spongiosa thickness; increased spongy substance thickness; increased substantia trabecularis thickness
Parent terms: is a abnormal trabecular bone thickness
